Organism: Gallus gallus
Source: Gene Ontology annotations
Aspect: molecular function
Evidence codes: IBA biological aspect of ancestor; IEA electronic annotation

Genes annotated directly (1):
- BLVRA: enables, IEA; IBA

GO term: biliverdin reductase [NAD(P)H] activity
Catalysis of the reaction: bilirubin IXalpha + NAD(P)+ = biliverdin IXalpha + NAD(P)H + H+.
Identifier: GO:0004074
Synonyms: biliverdin reductase [NAD(P)+] activity
Parent terms: is a oxidoreductase activity, acting on the CH-CH group of donors, NAD or NADP as acceptor
Child terms with annotated genes: biliberdin reductase (NADH) activity (1)
